# zymogen granule exocytosis

Organism: Xenopus tropicalis
Source: Gene Ontology annotations
Aspect: biological process
Evidence codes: ISS sequence or structural similarity

The release of intracellular molecules contained within the zymogen granule by fusion of the granule with the plasma membrane of the oocyte, requiring calcium ions.

Genes annotated directly (1):
- rasef (RAS and EF-hand domain containing): acts upstream of or within, ISS

Identifier: GO:0070625
Parent terms: is a calcium-ion regulated exocytosis
